ELF1
Homo sapiens, Harmonizome dataset Pathway Commons Protein-Protein Interactions

E74-like factor 1 (ets domain transcription factor). This gene encodes an E26 transformation-specific related transcription factor. The encoded protein is primarily expressed in lymphoid cells and acts as both an enhancer and a repressor to regulate transcription of various genes. Alternative splicing results in multiple transcript variants. [provided by RefSeq, Feb 2009] (NCBI Entrez Gene Database, 1997)

Link: http://www.ncbi.nlm.nih.gov/gene/1997
Set type: interacting protein
Association: protein-protein associations from low-throughput or high-throughput protein-protein interaction data
Measurement: association by data aggregation

Genes (203):
ALYREF, ARHGAP35, ARID1A, ARNT2, ATF7, AZU1, BANF1, BCL11A, BCL6, C19orf53, CACNA1A, CIRBP, CMSS1, CNBP, CSMD1, CTSG, DDB1, DDB2, DDX1, DDX18, DDX6, DNAH9, DNAJC9, DROSHA, DUS3L,
E2F3, EBF1, EHMT1, EIF2AK3, EIF2S1, EIF3B, EIF3D, EIF4ENIF1, EIF4G1, EIF5, EPHB6, ERCC5, EWSR1, EXOSC1, EXOSC10, EXOSC2, EXOSC4, EXOSC5, EXOSC6, EXOSC8, EXOSC9, FTSJ3, FUS, GLUD1, H1-0,
H1-10, H1-2, H1-5, H4C6, HDAC4, HDAC5, HDAC9, HELZ2, HMGA1, HMGB1, HMGB2, HNF1A, HNRNPA0, HNRNPA1, HNRNPA2B1, HNRNPA3, HNRNPAB, HNRNPC, HNRNPD, HNRNPDL, HNRNPM, HNRNPU, HOXC13, HSF4, HSPA8,
IDI2, KDM2A, KIF13B, KLF16, KMT2B, LIG3, LIN28B, LPAR2, LPAR4, LSM1, LYZ, MAP4, MAPK1, MAPK15, MAPK3, MAPK6, MAPK7, MAPK8, MAPK8IP3, MED23, MNDA, MPG, MSH2, MSH3, MSH6,
MTMR6, MTREX, NCOR2, NFKB1, NFYA, NFYB, NKRF, NUCLEOLIN, OLA1, OSBPL1A, PANX3, PARP1, PARP12, PARP2, PCDH9, PEG10, PLPP3, POLG, POLG2, POLR1C, POLR2E, POLR2H, POLR3A, POLR3B, POLR3C,
POLR3E, POLR3F, POLRMT, POU2F3, PPARGC1A, PRKDC, RB1, RBM14, RBM28, RBM39, RBMX, REL, RFC1, RFC2, RFC3, RFC4, RNASE3, RPA1, RPL17, RPL22, RPL23, RPL23A, RPL24, RPL27A, RPL31,
RPL35, RPL38, RPL4, RPS10, RPS11, RPS15A, RPS23, RPS24, RPS25, RPS26, RPS3, RPS4X, RPS6, RPS7, RPS8, RPUSD3, RSL1D1, RTCB, SAE1, SENP7, SIN3A, SMARCAL1, SMO, SP1, SPEN,
SPI1, SPTLC2, SRP14, SRP9, SSB, SSBP1, SUB1, SUMO2, TBL1XR1, TCEANC2, TFAM, TNFRSF8, TOP1, TRAF3IP3, TRIB3, UBA52, UBC, UTP6, WDR35, WNK4, WNT16, XRCC1, XRCC5, XRCC6, YBX1,
YY1, ZMYND8, ZNF443
